Phenotype: fermentative growth: decreased (glucose)
Species: Saccharomyces cerevisiae S288C
Database: Saccharomyces Genome Database phenotype annotations
Parent terms: is a fermentative growth: decreased

Genes whose perturbation gives this phenotype (2):
- PGK1 (phosphoglycerate kinase): unspecified, classical genetics, decreased ability to ferment glucose PMID:378952
- TPI1 (triose-phosphate isomerase TPI1): unspecified, classical genetics, decreased ability to ferment glucose PMID:378952
